onternabez
Homo sapiens, Probes & Drugs

Targets (5):
- CNR1 (cannabinoid receptor 1): biochemical pActivity 5.0
- CNR2 (cannabinoid receptor 2): agonist; biochemical pActivity 7.6; cellular pActivity 7.19
- GLRA1 (glycine receptor alpha 1): antagonist
- GLRA2 (glycine receptor alpha 2): antagonist
- GLRA3 (glycine receptor alpha 3): antagonist
